# acetylspermidine deacetylase activity

Organism: Mus musculus
Source: Gene Ontology annotations
Aspect: molecular function
Evidence codes: IEA electronic annotation; ISO sequence orthology; ISS sequence or structural similarity

Catalysis of the reaction: N(8)-acetylspermidine + H2O = acetate + spermidine.

Genes annotated directly (1):
- Hdac10 (histone deacetylase 10): enables, IEA; ISS; ISO

Shown not to apply (1):
- Hdac6 (histone deacetylase 6): enables, ISS

Identifier: GO:0047611
Parent terms: is a hydrolase activity, acting on carbon-nitrogen (but not peptide) bonds, in linear amides; is a deacetylase activity
